Organism: Mus musculus
Source: miEAA, GO Annotations indirect mature

microRNAs (1):
mmu-miR-24-3p

microRNA set: regulation of myeloid leukocyte differentiation (GO:0002761)
